Organism: Homo sapiens
Source: GenCC gene-disease validity submissions

Genes (1):
- CC2D1A (coiled-coil and C2 domain containing 1A): moderate (autosomal recessive, Ambry Genetics); strong (autosomal recessive, Labcorp Genetics (formerly Invitae)) PMID:16033914; definitive (autosomal recessive, G2P) PMID:16033914

Disease: intellectual developmental disorder, autosomal recessive 3
Identifier: MONDO:0012037
